Organism: Saccharomyces cerevisiae S288C
Source: Gene Ontology annotations
Aspect: molecular function
Evidence codes: EXP inferred from experiment; IBA biological aspect of ancestor; IDA direct assay; IEA electronic annotation; IMP mutant phenotype; ISS sequence or structural similarity

Genes annotated directly (4):
- HSP33 (glutathione-independent methylglyoxalase family protein): enables, IEA; ISS; IBA
- HSP32 (glutathione-independent methylglyoxalase family protein): enables, IEA; ISS; IBA
- SNO4 (glutathione-independent methylglyoxalase family protein): enables, IDA PMID:26370081; IMP PMID:26370081; IEA; ISS; 1 more
- HSP31 (glutathione-independent methylglyoxalase): enables, IDA PMID:24302734; EXP PMID:24758716; IEA; IBA

GO term: glyoxalase III activity
Catalysis of the reaction: methylglyoxal + H2O = D-lactate.
Identifier: GO:0019172
Synonyms: (R)-lactate hydro-lyase; D-lactate dehydratase
Parent terms: is a hydro-lyase activity
